Organism: Mus musculus
Source: MSigDB 2026.2.Mm, Mammalian Phenotype Ontology

Members (15):
Foxg1, Dlx5, Nubp2, Tbc1d32, Sc5d, Med23, Apaf1, Hesx1, Aldh1a2, Rdh10, Hhat, Pibf1, Opa1, Tcof1, Dkk1

Set: MP_ABNORMAL_FRONTONASAL_PROMINENCE_MORPHOLOGY
any structural anomaly of an unpaired facial process in the embryo formed from the tissues surrounding the forebrain vesicle that develops into the forehead and bridge of the nose/snout
Exact source: MP:0009901
